Phenotype: abnormal sporulation resulting in formation of ascus with four spores
Species: Schizosaccharomyces pombe
Database: PomBase single-locus phenotype annotations
Description: A sporulation phenotype in which asci that contain four spores form following conjugation and subsequent sporulation, but sporulation is not entirely normal.
Identifier: FYPO:0006083
Synonyms: ascospore formation resulting in formation of asci with four spores; normal spore number; sporulation resulting in formation of asci with four spores
Parent terms: is a abnormal sporulation

Genes whose perturbation gives this phenotype (2):
- rec8 (meiotic cohesin complex kleisin subunit Rec8): rec8-S412A (amino_acid_mutation, Not assayed or wild type, microscopy) PMID:20383139
- tip1 (CLIP170 family protein Tip1): tip1delta (deletion, microscopy) PMID:15509865
